Vasovagal Syncope
Homo sapiens, Harmonizome dataset DisGeNET Gene-Disease Associations

Link: https://www.disgenet.org/browser/0/1/0/C0042420
Set type: disease
Association: gene-disease associations curated from genetic association studies
Measurement: genetic association by data aggregation from genome-wide association and other genetic association studies

Genes (16):
- ACE (angiotensin I converting enzyme)
- ACHE (acetylcholinesterase (Yt blood group))
- ADORA2A (adenosine A2a receptor)
- ADRA1A (adrenoceptor alpha 1A)
- ADRA1D (adrenoceptor alpha 1D)
- AGTR1 (angiotensin II receptor type 1)
- AVP (arginine vasopressin)
- CRLS1 (cardiolipin synthase 1)
- GNAS (GNAS complex locus)
- KCNJ3 (potassium inwardly rectifying channel subfamily J member 3)
- KCNJ5 (potassium inwardly rectifying channel subfamily J member 5)
- NPY (neuropeptide Y)
- REN (renin)
- RGS2 (regulator of G protein signaling 2)
- RPS6KA3 (ribosomal protein S6 kinase A3)
- SCN5A (sodium voltage-gated channel alpha subunit 5)
